Organism: Mus musculus
Source: CellMarker 2.0
Tissue: Blood
Condition: normal

Marker genes (8):
- Dntt (deoxynucleotidyltransferase, terminal): experiment (PMID 32424270)
- Vpreb1a (V-set pre-B cell surrogate light chain 1A): experiment (PMID 32424270)
- Cd38 (CD38 antigen): experiment (PMID 34672341)
- Igll1 (immunoglobulin lambda-like polypeptide 1): experiment (PMID 32424270)
- Vpreb3 (V-set pre-B cell surrogate light chain 3): experiment (PMID 32424270)
- Cxcr3 (C-X-C motif chemokine receptor 3): review (PMID 32582197)
- Ccr5 (C-C motif chemokine receptor 5): review (PMID 32582197)
- Cd79a (CD79A antigen (immunoglobulin-associated alpha)): experiment (PMID 32424270)

Cell type: Lymphocyte, Blood
Cell Ontology: CL:0000542
Papers: Putative cell type discovery from single-cell gene expression data. Nature methods 2020 (PMID 32424270) | Revising CX3CR1 Expression on Murine Classical and Non-classical Monocytes. Frontiers in immunology 2020 (PMID 32582197) | Interferon stimulated gene 15 pathway is a novel mediator of endothelial dysfunction and aneurysms development in angiotensin II infused mice through increased oxidative stress. Cardiovascular research 2021 (PMID 34672341)
